Set: GOCC_NON_MOTILE_CILIUM_MEMBRANE
Species: Homo sapiens
Database: MSigDB 2026.2.Hs, GO cellular component
Description: non-motile cilium membrane
Exact source: GO:0098804

Members (10):
ADCY3, CNGA2, CNGA4, CNGB1, GPR161, GRK2, MC4R, PTCH1, PTCH2, SMO
